Gene list: JHH7
Species: Homo sapiens
Database: Harmonizome dataset CCLE Cell Line Gene Mutation Profiles
Description: cell line derived from liver (Cancer Cell Line Encyclopedia)
Set type: cell line
Association: gene-cell line associations by mutation of gene in cell line
Measurement: gene mutation by hybrid capture sequencing

Genes (148):
EPHA4, FANCE, CRYBG1, EPHB1, HNF1A, ETV1, ILK, NCAM1, SRPK1, FOXP1, TMEM123, RPS6KA1, LPP, RPS6KC1, TEC, MAP3K14, ITPR2, MAML2, TESK2, NPAT, FN1, MECOM, ROBO2, STRADA, TIAM1,
TNK2, TP53, MYLK, BAX, AFF3, ABCA3, PIK3C2A, APAF1, TRPM6, F12, RPTOR, CREB3L2, FAS, SPEG, MYO3B, FIP1L1, ADAM12, EPHA1, BRCA2, RPS6KA5, ALPK3, VEGFC, MSH3, PIK3C3, DNAH8,
GLI1, ADAM28, ABCC3, NOTCH4, TRIB3, BRCA1, RBPJ, CSMD3, CHRNA5, ROS1, MAP4K3, BMP4, ZNF608, CCNT1, MYLK4, RPGRIP1, ADAM18, ADGRG4, ADAMTS20, DST, HIF1A, MASTL, JUNB, NOS2, GUCY2C,
NLRP10, PGGT1B, MN1, NPM1, AKAP9, UBR5, KAT6B, INPP5D, MPL, PDCD11, TCF21, HIPK1, MSH2, KLK7, LRP1B, SPTAN1, CCNA2, MARK3, PKDCC, AURKC, ELAVL1, ASTN1, CSNK1A1, PRKDC, PREX2,
GRIA3, NLRP3, NOS3, CDK11B, PDE4DIP, CFI, ITGB1, SCYL1, MAML3, TRIO, HOXA9, RIF1, ALPK2, HCK, LRP1, HSP90B1, EDNRB, C1QTNF12, BCL9, SEPTIN9, PCDH15, CAD, EPHA7, FGFR3, DVL1,
NPR1, RPS6KL1, CLTCL1, CEP43, ERN1, FMN2, TTN, CCR5, PIK3C2G, DGKB, KMT2C, SACS, GRIK1, CUBN, TRIM33, RHOA, LRRC7, MCM4, ALPK1, HOXA11, EGF, PAX3, KALRN
